Gene set: activating transcription factor binding (GO:0033613)
Species: Danio rerio
Database: FishEnrichr library GO Molecular Function 2018
Set type: genes annotated to a Gene Ontology molecular function

Genes (20):
taf6l, hoxb4a, ldb2b, hoxd4a, rb1, mef2b, mef2ca, rbl2, ldb2a, mef2d, taf12, hoxc4a, rbl1, mef2aa, ldb1a, taf6, znf516, hoxa4a, mef2ab, mef2cb
